# inner kinetochore

Organism: Mus musculus
Source: Gene Ontology annotations
Aspect: cellular component
Evidence codes: IBA biological aspect of ancestor; IDA direct assay; IEA electronic annotation; ISO sequence orthology

The region of a kinetochore closest to centromeric DNA which contains many CENP proteins organized in various subcomplexes including CENP-C, CENP-LN, CENP-HIKM, CENP-OPQUR and CENP-TWSX, but excluding the CENP-A containing heterochromatin.

Genes annotated directly (3):
- Cenpi (centromere protein I): part of, IBA; IEA; ISO
- Orc2 (origin recognition complex, subunit 2): part of, IDA PMID:14519686
- Cenpq (centromere protein Q): part of, IBA; IEA; ISO

Genes annotated directly: part of, IEA; ISO (8):
Cenph, Cenpm, Cenpn, Cenpo, Cenpp, Cenps, Cenpt, Cenpu

Genes annotated directly: part of, ISO (6):
Cenpk Cenpw Itgb3bp Cenpx Cenpc1 Cenpl

Identifier: GO:0000939
Synonyms: condensed chromosome inner kinetochore; condensed nuclear chromosome inner kinetochore; inner kinetochore of condensed chromosome; inner kinetochore of condensed nuclear chromosome
Parent terms: is a protein-containing complex; part of kinetochore
Child terms with annotated genes: Mis6-Sim4 complex (1)
